Organism: Rattus norvegicus
Source: miEAA, miRBase Seed family mature

microRNAs (1):
rno-miR-3562

microRNA set: UGGGGCA
